GO term: sulfur carrier activity
Species: Canis lupus familiaris
Database: Gene Ontology annotations
Description: Covalently binding to sulfur and delivering it to an acceptor molecule.
Identifier: GO:0097163
Parent terms: is a molecular carrier activity
Aspect: molecular function
Evidence codes: IEA electronic annotation

Genes annotated directly (1):
- NFS1 (NFS1 cysteine desulfurase): enables, IEA
